Organism: Mus musculus
Source: MSigDB 2026.2.Mm, GO biological process

Members (55):
- Loxl3 (lysyl oxidase-like 3)
- Ctla4 (cytotoxic T-lymphocyte-associated protein 4)
- Zc3h8 (zinc finger CCCH type containing 8)
- Ptpn2 (protein tyrosine phosphatase, non-receptor type 2)
- Pf4 (platelet factor 4)
- Hspb1 (heat shock protein family B (small) member 1)
- Rc3h1 (RING CCCH (C3H) domains 1)
- Tbx21 (T-box 21)
- Lag3 (lymphocyte-activation gene 3)
- Gli3 (GLI-Kruppel family member GLI3)
- Zc3h12a (zinc finger CCCH type containing 12A)
- Rag2 (recombination activating gene 2)
- Stat5a (signal transducer and activator of transcription 5A)
- Il4 (interleukin 4)
- Bcl6 (B cell leukemia/lymphoma 6)
- Shh (sonic hedgehog signaling molecule)
- Zfp608 (zinc finger protein 608)
- Mdk (midkine)
- Cdkn2a (cyclin dependent kinase inhibitor 2A)
- Il2 (interleukin 2)
- Lgals1 (lectin, galactose binding, soluble 1)
- Cbfb (core binding factor beta)
- Anxa1 (annexin A1)
- Tnfsf4 (tumor necrosis factor (ligand) superfamily, member 4)
- Cd69 (CD69 antigen)
- Smad7 (SMAD family member 7)
- Tmem131l (transmembrane 131 like)
- Il4ra (interleukin 4 receptor, alpha)
- Zfp35 (zinc finger protein 35)
- Ascl2 (achaete-scute family bHLH transcription factor 2)
- Tnfsf18 (tumor necrosis factor (ligand) superfamily, member 18)
- Erbb2 (erb-b2 receptor tyrosine kinase 2)
- Nfkbid (nuclear factor of kappa light polypeptide gene enhancer in B cells inhibitor, delta)
- Socs5 (suppressor of cytokine signaling 5)
- Zbtb7b (zinc finger and BTB domain containing 7B)
- Runx3 (runt related transcription factor 3)
- Slc4a2 (solute carrier family 4 (anion exchanger), member 2)
- Hlx (H2.0-like homeobox)
- Runx1 (runt related transcription factor 1)
- Dtx1 (deltex 1, E3 ubiquitin ligase)
- Nrarp (Notch-regulated ankyrin repeat protein)
- Rc3h2 (ring finger and CCCH-type zinc finger domains 2)
- Jak3 (Janus kinase 3)
- Foxp3 (forkhead box P3)
- Irf1 (interferon regulatory factor 1)
- Prdx2 (peroxiredoxin 2)
- Cd74 (CD74 antigen (invariant polypeptide of major histocompatibility complex, class II antigen-associated))
- Hmgb1 (high mobility group box 1)
- Ifnb1 (interferon beta 1, fibroblast)
- Fgl2 (fibrinogen-like protein 2)
- Ihh (Indian hedgehog)
- Bmp4 (bone morphogenetic protein 4)
- Cd44 (CD44 antigen)
- Socs1 (suppressor of cytokine signaling 1)
- Foxj1 (forkhead box J1)

Set: GOBP_NEGATIVE_REGULATION_OF_T_CELL_DIFFERENTIATION
negative regulation of T cell differentiation
Exact source: GO:0045581
